# KCNIP3 (potassium voltage-gated channel interacting protein 3)

Organism: Homo sapiens
Source: ChEA3 tissue library, endocrine glands
Content: genes co-expressed with the factor in samples of this tissue

Co-expressed genes (300):
ZNF664, ZMYND11, KCNJ16, GRIK5, PLA2G3, OGDHL, ZNF862, NAP1L2, AFAP1L2, GRP, RAB17, SYK, DDR1, ARHGEF35, EYA2, CABIN1, ZBTB4, HK1, SLC12A4, CUX1, EFEMP1, ABCA3, TRIM8, MAP7, CCDC92,
ZC3H7B, TCEAL2, C6orf89, CSRP1, CYB561, PARD3B, MAGEE1, ATP1A1, CHD3, TJP2, ST6GAL1, ACE, INPP5J, BCL2L2, CBX7, TNK1, ZDHHC23, ETS2, RAB19, ATP9A, TBC1D1, DENND1C, DLG3, DMTN, SLC7A8,
ARF3, HSFX1, LLGL2, CHRNA4, SLC25A23, POPDC2, IQCE, CITED2, PSD4, TOM1L2, RCBTB1, RNF213, AF186192.5, CDH1, GOLGA2, NPM2, ODAD4, SPINT2, NFIC, PTPN23, PTMS, FLNB, ACTR1B, TSPAN1, MYO5B,
PDE4A, PTPN21, SEPTIN5, SHTN1, ROR2, PACS1, NINL, RAI1, COBL, DMRT3, HOOK1, SNRNP200, ATP5PBP5, RCAN2, WWC1, TEX261, CRB3, CDSN, CDC50B, ARHGEF5, DHX40, KIF1C, PCDHA13, CMTM4, LGI2,
MFN2, CDS1, RAB11FIP3, CD9, MYO1D, TMEM129, DSG2, GLTPD2, ATP2C1, FHDC1, NUCB1, GNA14, CADM4, MLLT1, SIGLEC5, ARHGEF16, PIGO, CXCL12, MLLT6, SMARCA2, PDLIM1, RRBP1, FAM151A, VANGL2, NBR1,
RAB5B, ADGRL1, WDTC1, TOM1L1, MYH14, IPO8, ZNF204P, GPR107, MTCH1, KIF13B, CRIM1, ANXA9, CTD-2331H12.5, FBLN1, FMN2, HTR1F, PCDHGB2, VMO1, LRP10, HID1, GBP3, EXOC7, CNDP2, LARP1, ARHGEF37,
FLRT3, EFCAB14, MAPRE3, CLIC6, FBXL16, SLC4A4, MAFB, AP2B1, ARHGAP44, ZBTB22, ERLIN2, SLC12A7, KCNA3, RALB, YPEL2, IPMK, TATDN2, MINK1, FAAH2, TRIM43CP, CCAR2, CROT, EFS, PAFAH1B1, PEX5,
RIBC2, C11orf52, CNNM3, NMNAT2, PAX1, CHGA, MTARC2, ENPP4, MYOF, ARG2, DTNB, PRRG2, PRSS16, SACK1H, SCAMP5, PRRC2B, PVALB, PKP3, DIAPH1, HTATSF1, MEGF8, SLC44A1, MYRIP, CFAP46, N4BP3,
ATP6AP2, FOXL2, GMIP, PHF2, SLC39A7, GATA3, RETREG1, TNRC18, TLE5, PRRC2A, GPR42, C21orf140, PTPRA, SNPH, ALOX12B, SPRYD3, H1-0, C1orf210, NDRG1, RAB6D, MINDY1, TNIP1, ZC3H13, RUSF1, PLEKHB1,
PRSS45P, SYCP2L, TTC22, FBXO2, SCMH1, KIF26B, SACM1L, ESRP1, EFNB3, IFT140, RTN1, TJP3, GREM2, SUN1, ENTREP2, SLIT3, PRB4, ACO2, SPINT1, MYO5A, EEIG1, PALLD, TEF, PPP1R26, KANSL1L,
PARP1, THSD7A, ATP2A2, GGT7, SGPP2, CTNND1, RTKN, IFT54, DCTN1, CDC50A, ILDR1, MCC, CPLANE2, SLC4A2, TMEM125, CGNL1, UPF1, KIFC3, RCAN1, BSPRY, EMILIN2, GORASP1, ARL6, ESRRG, CBLC,
ZDHHC1, EIF4E3, ARHGEF10L, CKMT1B, BX842568.2, DIRAS1, CYP1A1, RALGPS1, PHC1P1, SOS1, SPTBN4, CLIP1, UTP14C, FBXW4, PCDHAC1, NFE2L1, ZMYND15, MEF2D, JUP, RAP1GAP2, AC112229.1, EIF3C, STK25, RP1-4G17.5, AFG3L2
